Gene list: TG(18:1(11Z)/16:0/20:3n6)
Species: Homo sapiens
Database: Harmonizome dataset HMDB Metabolites of Enzymes
Link: http://www.hmdb.ca/metabolites/HMDB49123
Set type: metabolite
Association: protein-metabolite associations by manual literature curation
Measurement: association by literature curation

Genes (34):
- APOA1 (apolipoprotein A1)
- APOA4 (apolipoprotein A4)
- APOA5 (apolipoprotein A5)
- APOB (apolipoprotein B)
- APOC3 (apolipoprotein C3)
- APOE (apolipoprotein E)
- CD36 (CD36 molecule (CD36 blood group))
- CEL (carboxyl ester lipase)
- CES1 (carboxylesterase 1)
- CETP (cholesteryl ester transfer protein)
- CPT1A (carnitine palmitoyltransferase 1A)
- CPT1B (carnitine palmitoyltransferase 1B)
- CPT2 (carnitine palmitoyltransferase 2)
- DGAT1 (diacylglycerol O-acyltransferase 1)
- DGAT2 (diacylglycerol O-acyltransferase 2)
- LIPA (lipase A, lysosomal acid type)
- LIPC (lipase C, hepatic type)
- LIPE (lipase E, hormone sensitive type)
- LIPF (lipase F, gastric type)
- LIPG (lipase G, endothelial type)
- LPL (lipoprotein lipase)
- MGLL (monoglyceride lipase)
- MOGAT1 (monoacylglycerol O-acyltransferase 1)
- MOGAT2 (monoacylglycerol O-acyltransferase 2)
- MOGAT3 (monoacylglycerol O-acyltransferase 3)
- MTTP (microsomal triglyceride transfer protein)
- P4HB (prolyl 4-hydroxylase subunit beta)
- PLB1 (phospholipase B1)
- PNLIP (pancreatic lipase)
- PNLIPRP1 (pancreatic lipase related protein 1)
- PNLIPRP2 (pancreatic lipase related protein 2 (gene/pseudogene))
- PNPLA3 (patatin like domain 3, 1-acylglycerol-3-phosphate O-acyltransferase)
- PNPLA4 (patatin like domain 4, phospholipase and triacylglycerol lipase)
- SLC27A1 (solute carrier family 27 member 1)
